Breast_Karlsson08_46genes
Homo sapiens, GeneSigDB

Additional file 3 Van't Veer's genes in our material. Gene symbol and accession number for the genes in van't Veer's gene list found in our data.

Tissue: Breast
Study organism: Human
Platform: Operon/CapitalBio Corporation 21329
Source paper: PMID 18778486, TableS31

Genes (45):
- ADGRG6 (adhesion G protein-coupled receptor G6)
- ALDH4A1 (aldehyde dehydrogenase 4 family member A1)
- AP2B1 (adaptor related protein complex 2 subunit beta 1)
- BBC3 (BCL2 binding component 3)
- CCNE2 (cyclin E2)
- CDC42BPA (CDC42 binding protein kinase alpha)
- CENPA (centromere protein A)
- CMC2 (C-X9-C motif containing 2)
- COL4A2 (collagen type IV alpha 2 chain)
- DCK (deoxycytidine kinase)
- DIAPH3 (diaphanous related formin 3)
- DTL (denticleless E3 ubiquitin protein ligase adapter)
- ECI2 (enoyl-CoA delta isomerase 2)
- ECT2 (epithelial cell transforming 2)
- EGLN1 (egl-9 family hypoxia inducible factor 1)
- ESM1 (endothelial cell specific molecule 1)
- EXOC1 (exocyst complex component 1)
- FGF18 (fibroblast growth factor 18)
- GMPS (guanosine monophosphate synthase)
- GNAZ (G protein subunit alpha z)
- GSTM3 (glutathione S-transferase mu 3)
- IGFBP5 (insulin like growth factor binding protein 5)
- LPCAT1 (lysophosphatidylcholine acyltransferase 1)
- MCM6 (minichromosome maintenance complex component 6)
- MELK (maternal embryonic leucine zipper kinase)
- MMP9 (matrix metallopeptidase 9)
- MS4A7 (membrane spanning 4-domains A7)
- NDC80 (NDC80 kinetochore complex component)
- NMU (neuromedin U)
- NUSAP1 (nucleolar and spindle associated protein 1)
- ORC6 (origin recognition complex subunit 6)
- OXCT1 (3-oxoacid CoA-transferase 1)
- PALM2AKAP2 (PALM2 and AKAP2 fusion)
- PITRM1 (pitrilysin metallopeptidase 1)
- PLAAT1 (phospholipase A and acyltransferase 1)
- RFC4 (replication factor C subunit 4)
- SCUBE2 (signal peptide, CUB domain and EGF like domain containing 2)
- SERF1A (small EDRK-rich factor 1A)
- SLC2A3 (solute carrier family 2 member 3)
- SNX9 (sorting nexin 9)
- STK32B (serine/threonine kinase 32B)
- TGFB3 (transforming growth factor beta 3)
- TMEM74B (transmembrane protein 74B)
- TSPYL5 (TSPY like 5)
- UCHL5 (ubiquitin C-terminal hydrolase L5)
